MP_ABNORMAL_EXOCRINE_GLAND_PHYSIOLOGY
Mus musculus, MSigDB 2026.2.Mm, Mammalian Phenotype Ontology

any functional anomaly of any of the glands of the exocrine system that secrete their essential product by way of a duct to some environment external to itself, either inside the body or on a surface of the body; the duct portion may be branched (compound) or unbranched (simple); the glandular portion may be tubular or acinar, or may be a mix of the two (tubuloacinar or tubuloalveolar); if the glandular portion branches, then the gland is called a branched gland Typical exocrine glands include sweat glands, salivary glands, mammary glands, stomach, liver, pancreas

Exact source: MP:0013559

Members (189):
Map3k14, Foxo3, Elf5, Cav1, Stat5a, Inhbb, Eda, Foxb1, Stat6, Mir31, Eif2ak3, Slc30a4, Scrib, Brca1, Ccpg1, Agap2, Fcgr2b, Ctsb, Hoxb13, Xiap, Tfcp2l1, Far2, Lif, Oxtr, Rb1,
Btn1a1, Zfp157, Hoxc6, Neat1, Serpini2, Il12rb2, Skil, Chrm5, Bhlha15, Ctla4, Tgfb1, Cd36, G0s2, Bmal1, Slc5a8, Il4, Trex1, Awat2, Tmprss2, Gal, Polb, Mark2, Oas2, Ahcyl1, Slc30a2,
Serpine2, Ccnt1, Cdo1, Lhcgr, Stat5b, Cers4, Ccr7, Slc33a1, Elovl3, Chrm3, Sod1, Mir193b, Ccnd1, Cebpd, Afap1, Ptpn6, Foxp3, Id2, Ctsl, Nrtn, Itpr2, Ghrhr, Il2ra, Fas, Pip4k2c,
Mtus1, Gpat4, Cyp19a1, Nkx3-1, Atp7b, Cidea, Oxt, Gusb, Gja1, Aire, Aqp5, Relb, Igfbp7, Chuk, St6galnac1, B4galt1, Csn3, Socs1, Sec16a, E2f1, Fa2h, Gk5, Egfr, Cuzd1, Bsx,
Clec4a2, Areg, Ccne1, Xdh, Sirt1, Pgr, Six1, Elac2, Trim21, Nme1, Krt10, Csn1s1, Xcl1, Ctss, Hsd3b6, Zdhhc21, Rxfp1, Dgat1, Tgfb2, Tnfsf11, Tlr7, Bbs4, Med1, Ccl21a, Eaf2,
Lrrc26, Ptprf, Nfkbiz, Neurl1a, Thbs1, Traf3ip2, Robo1, Hs3st3b1, Htr3a, Acer1, Ddr1, Il2, Mc5r, Slc6a3, Slc12a2, Bbs2, Prkdc, Timp3, Awat1, Erbb3, Foxc1, Plg, Cebpb, Nos2, Hr,
Plin2, Fam20c, Lepr, Pygo2, Mbd2, Pxmp2, Plgrkt, Lao1, Slc9a1, Lpo, Vgf, Sprn, Clcn2, Kalrn, Mfge8, Mrtfa, Ntrk1, Id3, Gt(ROSA)26Sor, Cdkn1b, Trpc1, Hs3st3a1, Akap12, Oprk1, Csf1,
Scd1, Pdx1, Fgf10, Foxa1, Tnfrsf11a, Prlr, Ubr1, Sec23b, Mpzl3, Lat, Slc8a1, Pts, Thrsp, Grk5
